GO term: glutathione thiolesterase activity
Species: Arabidopsis thaliana
Database: Gene Ontology annotations
Description: Catalysis of the reaction: S-acylglutathione + H2O = a carboxylate + glutathione + H+.
Identifier: GO:0047951
Synonyms: glutathione thioesterase activity
Parent terms: is a thiolester hydrolase activity
Aspect: molecular function
Evidence codes: IDA direct assay

Shown not to apply (1):
- GLY3 (glyoxalase II 3): enables, IDA PMID:18656261
